Organism: Saccharomyces cerevisiae S288C
Source: Saccharomyces Genome Database phenotype annotations

Genes whose perturbation gives this phenotype (1):
- ATF1 (alcohol O-acetyltransferase): overexpression, classical genetics PMID:32371236

Phenotype: chemical compound excretion: increased (acetate ester)
Parent terms: is a chemical compound excretion: increased
